Organism: Homo sapiens
Source: miEAA, miRPathDB Reactome mature

microRNAs (4):
hsa-miR-34a-5p, hsa-miR-892b, hsa-miR-23b-3p, hsa-miR-143-3p

microRNA set: TNFR1-induced NFkappaB signaling pathway
